AC005757.6
Homo sapiens, miEAA, NPInter mature

microRNAs (6):
- hsa-miR-302a-3p
- hsa-miR-125b-5p
- hsa-miR-296-3p
- hsa-miR-125a-3p
- hsa-miR-892c-3p
- hsa-miR-4319
